InterPro Predicted Protein Domain Annotations
Organism: Homo sapiens
Source: Harmonizome
Protein domains predicted for gene products based on sequence similarity to known domain signatures

ADK (Adenosine kinase)
ZBED1, ZBED2, ZBED3, ZBED4, ZBED5, ZBED6 (Zinc finger, BED-type)
HIRA (TUP1-like enhancer of split)
NARF, CIAO3 (Iron hydrogenase)
RO60 (VWA-like domain)
IAPP (Pro-islet amyloid polypeptide)
USPL1 (Ubiquitin-specific peptidase-like, SUMO isopeptidase)
IFIT1 (Interferon-induced protein with tetratricopeptide repeats 1)
ATF7IP2 (Activating transcription factor 7-interacting protein 2)
PNLIP, PNLIPRP1, PNLIPRP2, PNLIPRP3 (Pancreatic lipase)
IMP3, RPS9 (Ribosomal protein S4/S9)
NUP153 (Nucleoporin, Nup153-like)
NOX5 (NADPH oxidase 5)
SCN5A (Voltage gated sodium channel, alpha-5 subunit)
TPCN2 (Two pore calcium channel protein 2)
OTX1, OTX2 (Transcription factor Otx)
LELP1 (Late cornified envelope-like proline-rich protein 1)
MAT1A, MAT2A (S-adenosylmethionine synthetase)
BCL2, BCL2L1 (Apoptosis regulator, Bcl-2/ BclX)
F2RL1 (Protease-activated receptor 2)
MBD4, MUTYH, NTHL1, OGG1 (DNA glycosylase)
GPI (Phosphoglucose isomerase, C-terminal)
COG8 (Conserved oligomeric Golgi complex subunit 8)
CYP1A1, CYP1A2 (Cytochrome P450, E-class, group I, CYP1)
GNL2, MTG1 (GTP-binding protein, orthogonal bundle domain)
PSTPIP2 (Proline-serine-threonine phosphatase-interacting protein 2)
DNTT, POLL, POLM (DNA polymerase family X lyase domain)
CYGB (Globin, lamprey/hagfish type)
TMEM210 (TMEM210 family)
TRPV1, TRPV2, TRPV3, TRPV4 (Transient receptor potential channel, vanilloid 1-4)
